GO term: positive regulation of cell size
Species: Xenopus tropicalis
Database: Gene Ontology annotations
Description: Any process that increases cell size.
Identifier: GO:0045793
Synonyms: up regulation of cell size; up-regulation of cell size; upregulation of cell size
Parent terms: is a regulation of cell size
Aspect: biological process
Evidence codes: IBA biological aspect of ancestor

Genes annotated directly (1):
- prr16 (proline rich 16): involved in, IBA
